# regulation of photoreceptor cell differentiation (GO:0046532)

Organism: Drosophila melanogaster
Source: FlyEnrichr library GO Biological Process 2018
Set type: genes annotated to a Gene Ontology biological process

Genes (24):
Ras85D aop rl sinah Nct sv pros sina ss neur sdk sev sty tgo p53 BRWD3 tinc Raf S6kII PDZ-GEF Mbs eff pAbp csw
